# EKVX cell

Organism: Homo sapiens
Source: Enrichr library Tissue Protein Expression from ProteomicsDB
Set type: proteins with high abundance in a cell line or tissue by mass spectrometry
Resource: https://www.proteomicsdb.org/

Genes (301):
VLDLR, MGAT4B, CYP4Z2P, DSPP, PCDHGA12, TRPV1, PIAS3, TFPI2, TCP11L1, TREH, P4HTM, NDUFAF6, HS3ST6, CCNE2, VANGL1, EBLN2, IL20RA, TMEM135, CUX2, ITGB6, SLC29A2, ARR3, TM2D3, DENND4B, CHAC2,
TFPI, MOG, UNC5CL, INHA, MAGEA4, GSTA4, TCP10L2, PHLDB2, CCNYL1, PKD1L2, KRT24, SH2D6, GOLM2, PAQR4, VTCN1, USP3, ASB3, MSLN, NIPA1, HPSE2, MZT2B, COL24A1, GAB3, PCNX1, PICK1,
CLDN16, SH3TC1, C14orf119, RUNDC3B, STS, HOXC5, RHOBTB1, SLC26A2, ANXA2P2, SRL, RIPK3, CLEC16A, AP4B1, NFKBIB, PEG3, CDS1, STK32C, STON2, EEF1AKMT2, REX1BD, SIGLEC8, STYX, C3orf22, OR56B2, TNFSF14,
CLK1, ZNF761, IRAG1, SLC39A6, VEZT, TTL, ADPRH, HSPB9, EML6, GDPD3, TMEM40, CYP24A1, TMEM179B, UBR3, GLP1R, ZNF292, ASH1L, MINDY1, ID2, IQUB, CDA, SLC35F2, CPNE8, THPO, ESRP2,
TSPAN15, HSD3B7, ANKRD52, KCNIP4, SLC39A1, CGNL1, SENP6, TRIT1, RMND5B, CCND3, ALDH3B1, GTF2H5, UBXN11, RAB3IP, RPE65, ATG12, RAB36, RNF14, PADI2, SOX13, HEG1, CHPF2, EGR2, TMPRSS9, CTAG1A,
RXRB, SVOP, MRS2, HOXB3, ZNF26, FGR, STAP2, NLRP2, CDC45, SLC26A4, RDM1, C1orf53, NEUROD4, BET1L, MAGEA10, ZNF544, CDH19, ANKRD49, GALNT12, ACOT11, PRKAA2, RPAIN, TCTN3, PCDHGA5, CCDC110,
CWF19L2, SLC6A17, L3MBTL4, DNAH9, LAMA2, PITX3, SLC7A4, ME3, KRT81, ZFYVE27, TECPR2, CTDSPL, RHOD, FSTL4, RAD9A, GNAT2, C1QTNF6, TTC39C, PTPRE, LRP1B, BIRC8, UEVLD, KCTD2, AMD1, KLHL22,
LAYN, DGKH, SLC30A1, SLITRK4, FIRRM, CD300LD-AS1, CAND2, ZNF681, DLL1, HOXA7, BAG1, FAM218A, PAPOLG, SEPTIN4, TRIM65, CARD6, SHANK2, SKA1, ARSH, BICDL2, IL1RAPL1, SH2D4A, TDRD12, CLDN7, NPRL3,
TMUB2, ST3GAL4, TLCD4, SLC39A10, TWIST1, DHX32, HGFAC, SLC25A44, DHRS7C, PIAS4, CALCOCO2, ATP11A, MGAT5B, PRSS33, KRT82, UST, CHKA, CLDN6, SLC2A10, KLHDC4, MAPK4, NEK5, B3GNT1, NDUFAF1, MGRN1,
SCRT1, STEAP4, CFTR, NOAZFP, SUSD2, SPAG16, SPHK1, BSCL2, NRK, SLC35A2, PANX1, MCF2, LARGE1, MAB21L4, PALM3, KCTD21, ETAA1, PJA2, SYT16, OSR2, TCEA3, PSENEN, PPM1H, ATP8B1, SULT1C2,
LRRC36, POLD4, SFXN5, SLFN13, NUDT6, LINC02912, GSTCD, RTEL1, STAMBPL1, MAGEA1, POU6F1, PET117, SLC48A1, EFCAB5, POU1F1, ATP7B, SLC15A4, OR14K1, ZNF658B, BMX, PPIL2, IL5, TDP2, NAT2, GALNT14,
NKX6-2, C5orf46, GCHFR, ARMC7, EED, CYP2B6, PON3, DYNLT2B, CST6, MAGEA3, MACF1, ZBED1, NEUROG2, AKIRIN1, TOP3B, PDSS1, DTX3, NTNG2, CYB5D2, WDR73, MSH4, KIFC3, RHOBTB3, SACK1G, MFSD12,
TSPYL5
